T2
Mus musculus, miEAA, miRTarBase mature

microRNAs (23):
- mmu-miR-1194
- mmu-miR-1264-3p
- mmu-miR-139-5p
- mmu-miR-185-5p
- mmu-miR-1964-5p
- mmu-miR-24-3p
- mmu-miR-3106-5p
- mmu-miR-3473a
- mmu-miR-3473b
- mmu-miR-3473d
- mmu-miR-369-3p
- mmu-miR-374b-5p
- mmu-miR-466b-3p
- mmu-miR-466c-3p
- mmu-miR-466l-3p
- mmu-miR-466p-3p
- mmu-miR-5114
- mmu-miR-574-5p
- mmu-miR-674-5p
- mmu-miR-713
- mmu-miR-741-3p
- mmu-miR-762
- mmu-miR-882
